Set: Enlarged Kidney (MP:0003068)
Species: Mus musculus
Database: Enrichr library KOMP2 Mouse Phenotypes 2022
Set type: genes associated with a phenotype
Resource: https://www.mousephenotype.org/

Genes (146):
Aadac Acvr2b Adrb2 Afdn Ambn Arhgef16 Arhgef17 Bex3 Bicdl2 Btg1 C1ql2 C1qtnf1 Cacna2d2 Calcoco1 Ccn3 Cdc42 Cdh11 Cep85l Chd5 Chsy3 Cimap1d Clcnkb Cln8 Cnot7 Col27a1
Col6a3 Crlf2 Cuta Cx3cr1 Cxcr4 Dhx8 Dmp1 Ebf2 Ebna1bp2 Ecscr Edc3 Efna5 Epha3 Ephb1 Esrp1 Evi2b Fa2h Fah Fam32a Fbxo5 Ffar3 Fgd5 Fmo5 Fosb Gapvd1
Gcgr Gdf10 Gnptab Gpld1 Gpr155 Gsr Hif1an Hmbox1 Hmx2 Ica1 Ighmbp2 Iglon5 Il21r Itch Katnal1 Kcnh6 Khsrp Krt2 Lancl2 Larp1 Ldb3 Lgi3 Lmod3 Lrrtm2 Luc7l
Maf Marchf3 Mid1 Mink1 Msh3 Msto1 Naa10 Ncf1 Ndrg3 Nme2 Nol3 Notch3 Nt5e Obp2b Padi4 Pdk2 Pgbd5 Plcb1 Plxnc1 Pnkp Polr1b Prkab1 Psma8 Rbbp4 Rgl1
Rit1 Robo2 Rpe Rpl12 Rtl5 Rtn4rl2 Ryk Sbf1 Scarb2 Serpina5 Sfmbt2 Sinhcaf Six1 Slc26a9 Slc30a4 Slc3a1 Slit2 Sox21 Spink13 Spns3 Spred2 Sptan1 Spz1 Stim1 Sugp1
Tcf21 Tcf25 Tgfbr2 Tgfbr3 Timm13 Tmem150b Tnfrsf11b Tph2 Trim58 Trim9 Ubtf Vps33a Vrk3 Vstm2a Wdhd1 Wdr11 Wnt2b Ybx3 Zbed4 Zc3h8 Zfand6
